Organism: Rattus norvegicus
Source: Gene Ontology annotations
Aspect: molecular function
Evidence codes: IEA electronic annotation; IMP mutant phenotype; ISO sequence orthology

Genes annotated directly (2):
- Il3 (interleukin 3): enables, IMP PMID:3086845; IEA; ISO
- Rnf41 (ring finger protein 41): enables, IEA; ISO

GO term: interleukin-3 receptor binding
Binding to an interleukin-3 receptor.
Identifier: GO:0005135
Parent terms: is a cytokine receptor binding; is a growth factor receptor binding
